# Abnormal cranial nerve physiology

Organism: Homo sapiens
Source: Human Phenotype Ontology gene annotations

A functional abnormality affecting one or more of the cranial nerves, which emerge directly from the brain stem.

Genes with this phenotype in their diseases (3):
- LMX1B (LIM homeobox transcription factor 1 beta): Nail-patella syndrome (ORPHA:2614, occasional)
- RERE (arginine-glutamic acid dipeptide repeats): RERE-related neurodevelopmental syndrome (ORPHA:494344, occasional)
- TFG (trafficking from ER to golgi regulator): Hereditary motor and sensory neuropathy, Okinawa type (ORPHA:90117, frequent)

Genes in whose patients this phenotype was looked for and not seen (2):
- WDR83OS (WD repeat domain 83 opposite strand): neurodevelopmental disorder with variable familial hypercholanemia (OMIM:621016, 0/6)
- COL6A1 : Bethlem myopathy 1A (OMIM:158810, 0/1)

Further genes annotated to more specific terms (288):
SNX10, UBE4B, UGT1A1, ALG14, MTMR14, LMNA, ESCO2, DPAGT1, MYPN, GSN, HK1, DES, ABCB7, PIK3CA, ZC4H2, MTOR, PEX16, CRLF1, PEX10, KLRC4, CASZ1, HLA-DRB1, SHMT2, PUF60, FAS,
POLG, SUPT16H, SDHAF2, PABPN1, NOTCH3, GNE, XPO1, BRCA1, BIN1, YME1L1, SQSTM1, MTRFR, ANO5, PLEC, CDH23, GAN, CTNNB1, LARGE1, TLR4, TRIM32, SMO, MAFB, SH3TC2, UBA2, SLX4,
IL12A-AS1, TTN, MYD88, COL3A1, TOP3A, CFL2, DMPK, RFWD3, RAD51, PI4KA, PTPN11, C4A, HSPG2, MPZ, NEFL, SPEN, PEX11B, GFPT1, POMT2, FAAP100, COL13A1, PEX3, RYR1, SRPX2, LAMB2,
PALB2, MYL2, MGME1, TNFRSF1A, NAXE, KBTBD13, NOD2, SOST, UBA1, POLG2, ITPR3, CAPN3, PLXND1, KIF1B, SPEG, CHKB, THSD1, SDHD, FANCD2, SELENON, SLC52A3, CHRND, CD4, PEX2, COL12A1,
NLRP3, SIX1, LRP12, SGCD, DNM2, CHRNA1, TNFRSF11A, NEB, IDH1, POMT1, ITGB4, SLC52A2, FANCC, GMPPB, SLC5A7, MYMK, TRPV4, RRM1, PEX26, ADGRG1, ABCA1, CTLA4, SMCHD1, SEMA3E, SALL4,
BTNL2, ANKH, UBE2T, KCNAB2, GJC2, AIP, SMARCB1, EBF3, REL, RAD51C, SMARCE1, TCIRG1, HMBS, MUSK, SCO2, MEN1, CCR1, EYA1, IL12A, ADA2, PEX14, SLC19A3, BRCA2, SDHC, REV3L,
WDR26, KMT2D, CRPPA, PDGFB, IDH2, TNFSF11, PDPN, ADCY6, ITPR1, SDHB, SALL1, ALG2, AMER1, SUFU, PRNP, LMOD3, FANCB, ACTA1, IL23R, IL10, SLC12A6, CNTNAP1, LYST, CA2, COL6A2,
TOR1A, OSTM1, PEX5, UBAC2, KLHL41, GPR101, MTM1, GLE1, NF2, PMP22, CCDC174, MTMR2, NRAS, FANCE, HLA-B, FANCA, SPTBN4, TGFBR3, LRP4, AKT3, TUBB3, PEX12, FANCL, STAT4, LUZP1,
PRTN3, PEX1, SUCLA2, PTPN22, IRF4, TMEM67, CHD7, GABRD, TPM2, TPM3, HLA-DPA1, STAG2, BCL11A, SLC39A14, BMS1, VCP, GJA1, FRG1, PTDSS1, CHCHD10, TFAP2A, MEGF10, MMP23B, COL6A1, MYMX,
KLHL40, FANCG, BICRA, PRDM16, CRYAB, MYH7, XRCC2, TRAF7, PEX6, PSAP, BAG3, SKI, BORCS5, TGFB1, TWNK, PTEN, DNASE1L3, CHN1, BRIP1, LRP5, PEX19, DLL4, FANCF, ERAP1, PRKCZ,
DNAJB6, ENG, CLCN7, MEFV, FANCI, PEX13, FKRP, SLC25A4, ERCC4, IFNGR1, TK2, SYNE1, DKK1, RRM2B, CHRNB1, HLA-DPB1, SDHA, DACT1, FANCM, AKT1, ASAH1, ANGPTL6, KY, BAP1, ADNP,
TUBB6, HOXB1, PTRH2, LAMA2, MAD2L2, TERT, ANTXR1, CHRNE, JPH1, SIX5, COLQ, PTH1R, FKTN

Identifier: HP:0031910
Parent terms: is a Abnormal nervous system physiology
Child terms with annotated genes: Cranial nerve paralysis (288); Vestibular nystagmus (1); Abnormal seventh cranial physiology (186); Abnormal fifth cranial nerve physiology (13); Gustatory lacrimation (6); Lower cranial nerve dysfunction (1)
